Organism: Homo sapiens
Source: Enrichr library Rummagene signatures
Set type: gene sets mined from supplementary tables of open-access papers
Resource: https://rummagene.com/

Labelled up (33):
H3-5 PLAU NRIP1 H3-3A CPVL IER5 NFKB1 IER3 H1-2 ZFP36 NFKBIA FILIP1L RGS2 COL9A2 TOPBP1 CITED2 HDAC9 SREK1 JMJD1C ODC1 KLF9 STK38L JUND BACH1 RIOK3
BTG1 TXNIP DUSP6 PECAM1 PPP1R10 ATP1B1 UVRAG DMTF1

Gene list: PMC8438179-DataSheet2.xlsx-Nar Up NeuroCoV Vs IIH DcMeta-Unnamed 1
Study: PMC8438179
